Transcription factor: SIM1 (SIM bHLH transcription factor 1)
Species: Homo sapiens
Database: ChEA3 tissue library, urinary
Content: genes co-expressed with the factor in samples of this tissue

Co-expressed genes (300):
SEMA6D, SPATA13, CLCN5, MST1L, LGR4, AIF1L, ARNT2, CYFIP2, CLDN19, KCNJ16, LHFPL3, SCIN, EGF, ESRRG, SLC60A1, CADPS2, NEBL, CCDC198, KCNJ1, MTURN, POU3F3, ERBB4, MTMR10, COL4A4, TSPAN12,
HIPK2, PAX8, CASR, PKHD1, TRIM2, FREM1, ESRRB, RANBP3L, TMEM72, ZDHHC2, PHYHIPL, LRRK2, TMEM245, MUC15, FAM171A1, NDUFA5, COBLL1, LAMA1, KBTBD11, PDE1A, SLC12A1, COL4A3, PRKCQ, GNAI1, CFAP43,
ST6GAL1, OPCML, UGT8, RP11-459D22.1, TMX4, VAV3, FRAS1, GPRC5B, HNF1B, NR3C2, MITF, WDR91, EPB41L5, NDFIP1, ARHGAP24, AFAP1L2, HSPA2, IFT88, LMBRD1, PRDM16, CLCNKA, RAP1GAP, ACACB, SETBP1, RRAGD,
TMEM213, TFCP2L1, SNX29, MAN1A1, MAP3K1, TSC22D1, MYEF2, ATP1A1, CLMN, DPY19L2, EFHC2, ADAMTS15, GRB14, IFNA14, KNG1, SMTNL2, BMPR1B, CLDN10, NNT, ZHX3, SLCO4C1, CDH16, EMX2, CMTM4, SVOPL,
KIF12, ARRDC3, EVC, PTPN3, PPM1A, FMN1, RIMBP2, PRKAR1A, NAPEPLD, TBC1D4, CPVL, RASSF8, FZD4, SGK2, CTDSPL, SNTB1, CGNL1, RNF180, RNF150, RAB11FIP2, ATP6V0A4, NEDD4L, NPNT, EXOC3, PTGER3,
FGF9, DOK6, PKD2, MICU2, DEPTOR, AMFR, PPP1R1A, DCDC2, NUDT4, NELL1, TBC1D16, REEP5, VEPH1, BCL2, SECISBP2L, AQP2, RBM47, THSD7A, LGI2, PRKD1, AK3, RP11-299H22.3, MAL, SOSTDC1, EFHD1,
PIK3C2G, SLC16A12, MPC1, DDAH1, ATP12A, CAPN6, FAM107B, ITM2B, ATP6V1A, PLEKHH2, PRKAA2, PROM1, SPTBN2, LPIN2, WWC2, IRX1, RP11-748L13.2, BICDL1, SDC2, OXCT1, CADM1, PROX1, TFAP2B, SLC2A13, UMOD,
SCUBE3, SYNE1, SORT1, BCAM, SNRK, SLC9A3, HSPB7, DNALI1, ZFP3, IRX2, ZNF618, CTTNBP2, LRRN2, SERINC1, SLC25A27, CARMIL1, KLHL13, KLHL14, MECOM, PFKFB3, MTFR1L, CD164, PTPRG, SMAD4, PAQR5,
ADAMTS16, TRIB2, RDH8, GOLM1, ZDHHC14, PARD3B, PKP4, ARHGAP18, GP2, EPCAM, CCDC160, GUCY1B1, PABIR1, MYO9A, NPM1P25, PRLR, ADCY5, RP5-933K21.2, RGL3, POLR2M, DNASE1, FLRT3, VWA3A, KCNJ10, HIBADH,
LYRM9, PIK3C2A, FGFR2, CPT1A, FREM2, SYNE2, DNAJC11, ACSS1, HOOK1, BIVM, CFAP70, RASSF9, PELI2, CLEC18B, PPP2R3A, UQCRFS1P2, UGT3A1, RAPGEF3, SLC26A7, NTN4, PANK1, AP5M1, POLR3KP1, HOXD8, ID4,
PLPPR1, TSPAN8, ENPP4, LRRC19, TLN2, IDH2, CTSO, MRPS6, SCNN1G, GBA2, DDIT4L, CLUL1, HS6ST1, TNS3, NUAK2, HIP1, C5orf24, USP51, ZBTB44, LPL, CSRNP3, RASD1, ZMAT1, ACSS3, RCAN2,
KLHL1, EPOR, PLXNA4, ADAM22, SEC62, MAP9, MOB1B, PARD6B, UTRN, ZMYND11, AC004004.2, HOXD3, BSND, GINM1, ARL1, ELFN1, BBS1, PADI2, ADD3, TIMP3, KANSL1L, SCTR, LRRTM1, NIPSNAP2, NPY1R
